microRNA set: PRAMEF7
Species: Homo sapiens
Database: miEAA, miRTarBase mature

microRNAs (2):
- hsa-miR-100-3p
- hsa-miR-203a-3p
